Transcription factor: SETDB2 (SET domain bifurcated histone lysine methyltransferase 2)
Species: Homo sapiens
Database: ChEA3, Enrichr query co-occurrence library
Content: the 300 genes that most often appear with the factor in gene lists submitted for enrichment analysis

Co-occurring genes (299):
NCOA3 AURKB BHLHE40 HOOK2 CDKN1A STAT1 GBP2 EGR1 EFNA2 SAMD9L LRIG1 RIGI HECA PARP14 CXCL10 TRAF3 COLEC11 DDIT4 STAT2 ARID5B PDPK1 IFIT3 TXNIP ITPR1 IFIT2
CELSR1 XAF1 PCDHB16 DDX60 CREBRF IFIH1 NAMPT PRNP SGK1 POLR1G CHD6 SLFN5 TNFSF10 PARP9 PPM1K GADD45B KLHL24 IFI44 TSC22D3 RSAD2 GDF15 GBP3 FNDC3A SERPINB8 NMI
USP18 ATF3 CHEK2 PCMTD1 PFKFB3 PIGU HOOK1 HERC6 PRKCSH ITM2C HOOK3 SAMHD1 CTDSP2 IFIT1 JUN CAB39L PTP4A3 CHD9 SP100 DUSP12 POLR1B GBP4 CMPK2 EIF2AK2 ISG20
TENT5A EPSTI1 PXDN PKN1 ISG15 TNFAIP3 FOS FKBP5 CCND2 ATM CFLAR PIK3R1 AHNAK DPYSL2 NLRC5 IRF1 LONP1 LPIN1 DDR2 MRTFA CD44 IQGAP2 LGALS3BP KLF6 TSC22D1
PARP12 NFKBIA ITGA4 MTUS1 JAK2 PTGS2 CLIC4 BTG2 MYC ABCA1 OAS2 SEC14L2 VEGFA MXD1 RTP4 TCF7L2 ADD3 PLPPR3 EPRS1 BTG1 HIF1A ATOSA SESN1 SLC38A2 FANCA
ZMYM2 SP110 IRF7 IRS2 SOAT2 NABP1 VSIG2 SGK3 LYST FLNB IFITM3 SOCS2 CITED2 IFRD1 AKAP12 CASP4 NCOA7 NFIL3 TENT5C LPAR1 CADPS2 ID2 ARHGEF3 FEM1C FOXP1
DHX58 LCOR HHAT CTSC PHIP RGS2 ARRDC3 MORC3 DTX3L PSMB9 ENPP4 LRRC8C HMOX1 RNF213 PPP1R15A ZNFX1 CDK6 GNPDA1 IFI35 ZFP36 DLEC1 MEF2C IRF9 FMNL2 SLC7A11
PELI1 HMGB2 OAS3 CCL5 SMIM29 JARID2 BIRC3 CASP1 AFF1 DUSP6 ANKRD12 CSRNP1 MYLIP NLRP6 OASL GADD45A ACSL1 TLR3 ZEB1 HMGCS1 B2M FGL2 USP25 JMJD1C ARID4A
PPY DMTF1 GADD45G SOCS3 PTPRC FRMD4A ERRFI1 FBXO32 TP53INP1 GPNMB UBE2L6 N4BP2L2 ETNK1 SLC1A4 B3GNT2 CD83 NDRG1 LY6E SMARCA2 SLC7A5 PITRM1 KAT2B SMC4 UBA7 BCL6
ID3 SLC38A1 DST GCA SNX10 KCTD12 NIPBL THBS1 GNB4 VPS13C ICAM1 PARP8 MGAT4A PNISR UPP1 LUC7L3 PHF11 ZEB2 CHD7 SBDS MLKL TFRC CD274 KLF4 UGCG
NT5C3A IL15 FYB1 PSAT1 TOR3A BAZ2B OPTN IL1B PML PCGF5 RGL1 IL13RA1 PPA1 RRM2 ZBTB20 JUNB DDIT3 MX1 CD74 RABGAP1L TNS1 CHD2 MKI67 STK39 EGR2
NR1D2 LPXN FN1 TOR1AIP1 CD69 CPAP DHX15 PAG1 TNFRSF14 LDLR FAM111A PRKCB ZBP1 XPO1 CTSS NUPR1 GRN IDI1 SRCAP CERS6 BAZ1A VCAN TRIB3 SMG1
